Organism: Homo sapiens
Source: miEAA, miRWalk GO mature

microRNAs (34):
hsa-let-7b-5p, hsa-miR-1-3p, hsa-miR-124-3p, hsa-miR-130b-5p, hsa-miR-133b, hsa-miR-140-5p, hsa-miR-149-5p, hsa-miR-150-5p, hsa-miR-155-5p, hsa-miR-16-5p, hsa-miR-181b-5p, hsa-miR-181d-5p, hsa-miR-182-5p, hsa-miR-193a-5p, hsa-miR-193b-3p, hsa-miR-194-5p, hsa-miR-199a-5p, hsa-miR-200b-3p, hsa-miR-200c-3p, hsa-miR-205-5p, hsa-miR-221-3p, hsa-miR-23b-3p, hsa-miR-25-3p, hsa-miR-26b-5p, hsa-miR-30a-3p,
hsa-miR-30c-5p, hsa-miR-340-5p, hsa-miR-374a-5p, hsa-miR-375-3p, hsa-miR-429, hsa-miR-615-3p, hsa-miR-9-5p, hsa-miR-92a-3p, hsa-miR-98-5p

microRNA set: GO0045793 positive regulation of cell size
